Organism: Rattus norvegicus
Source: Gene Ontology annotations
Aspect: biological process
Evidence codes: IBA biological aspect of ancestor; IEA electronic annotation; ISO sequence orthology; ISS sequence or structural similarity

Genes annotated directly (7):
- Cilk1 (ciliogenesis associated kinase 1): involved in, ISS; ISO
- Ift43 (intraflagellar transport 43): involved in, IBA; IEA; ISO
- Ift140 (intraflagellar transport 140): acts upstream of or within, ISO | involved in, IBA; IEA; ISO
- Dync2i2 (dynein 2 intermediate chain 2): involved in, IEA; ISO
- Ift27 (intraflagellar transport 27): involved in, IEA; ISO
- Dync2li1 (dynein cytoplasmic 2 light intermediate chain 1): involved in, IEA; IBA
- Wdr19 (WD repeat domain 19): acts upstream of or within, ISO | involved in, IEA; IBA

Genes annotated directly: involved in, ISO (5):
Dync2i1 Ift122 Arrb1 Dynlt2b Grk2

Genes annotated directly: acts upstream of or within, ISO | involved in, IBA (4):
- Dync2h1 (dynein cytoplasmic 2 heavy chain 1)
- Dynll1 (dynein light chain LC8-type 1)
- Ttc21b (tetratricopeptide repeat domain 21B)
- Wdr35 (WD repeat domain 35)

GO term: intraciliary retrograde transport
The directed movement of large protein complexes along microtubules from the tip of a cilium (also called flagellum) toward the cell body, mediated by motor proteins.
Identifier: GO:0035721
Synonyms: intraflagellar retrograde transport
Parent terms: is a intraciliary transport
